terpenoid biosynthetic process
Dictyostelium discoideum, Gene Ontology annotations

The chemical reactions and pathways resulting in the formation of terpenoids, any member of a class of compounds characterized by an isoprenoid chemical structure.

Identifier: GO:0016114
Synonyms: terpenoid anabolism; terpenoid biosynthesis; terpenoid formation; terpenoid synthesis
Parent terms: is a terpenoid metabolic process; is a isoprenoid biosynthetic process
Child terms with annotated genes: triterpenoid biosynthetic process (1); geranyl diphosphate biosynthetic process (4); geranylgeranyl diphosphate biosynthetic process (1); trans, trans-farnesyl diphosphate biosynthetic process (4); dolichol phosphate mannose biosynthetic process (3)
Aspect: biological process
Evidence codes: IBA biological aspect of ancestor

Genes annotated directly (1):
- DDB_G0288029 (amino acid kinase): involved in, IBA

Further genes annotated to more specific terms (8):
- fps (FDP synthase)
- DDB_G0268742 (hypothetical protein)
- cas1 (cycloartenol synthase)
- ggps1 (geranylgeranyl diphosphate synthase 1)
- dgtB (dolichol-phosphate-mannose synthase)
- dpm2-2 (dolichyl-phosphate mannosyltransferase 2 regulatory subunit)
- DDB_G0278823 (hypothetical protein)
- dpm2-1 (dolichyl-phosphate mannosyltransferase 2 regulatory subunit)
